Organism: Homo sapiens
Source: ChEA3 tissue library, brain
Content: genes co-expressed with the factor in samples of this tissue

Co-expressed genes (300):
RP11-474C8.3, TAAR8, DUXAP5, OR14C36, MARK2P15, RP11-125H8.1, RP11-106E7.1, IFNL3P1, RP11-178A10.3, USP24, VN1R4, NKX2-4, SEMA3A, PRRC1, MED1, RP11-434C1.4, RP11-484D2.3, FAP, MEIOSIN, RP11-746P2.5, KNOP1P5, SAPCD2P3, UGT2B7, OR52H2P, OR2L8,
SIX4, TUBB, PIGFP2, PHKA1P1, OR4A44P, RP11-467J12.2, APOBEC1, SULT1C4, ADAMTS20, MRPL42, HNRNPRP1, RP11-488L18.6, VN1R7P, CNN3, CRBN, NHLH2, FMR1NB, DPAGT1, SLC9A3P1, CT476828.20, LL0XNC01-116E7.5, AC073410.1, KANSL2, MIS18BP1, RP11-485B17.10,
TIA1, IL27, HADHA, CFAP107, CCNT2P1, KNTC1, TUBA1A, PTBP2, KDM5B, CTC-311G1.2, RP11-532F6.2, RP11-530A18.1, PIAS1, MLLT11, TOB1, CTD-2117L12.3, FARSB, AC134915.1, MGAT4C, NREP, UNCX, AC093698.4, DERL2, DCC, NDUFS2,
ACTG1P1, RPS15AP7, ZNF415, RFWD3, IGDCC4, SOX4, CHRNA7, NONO, SOX11, CBX5, ANAPC10P1, SKIL, ARGFXP2, RP5-874C20.8, GSTP1P1, CXXC4, B4GALT3, ASCL2, RAE1, CFB, KLF4P1, RBP1, RBM4, RP11-104G3.2, SKOR1,
ZNF254, KPNA3, SLC23A3, FDFT1, AL021546.6, RBM11P1, DHX15, CNOT9, TMEM169, LYL1, OR2AE1, EBF3, RP1-274L7.4, RP11-286N22.8, NHSL1, OR7E110P, OCLN, RP11-235E17.5, PSMA1, CSNK1A1, DDX5, TEX35, PRB2, GIPR, UBE2G1,
DUOX2, RP1-305G21.1, RPL36AP41, PRELID3B, RP13-228J13.5, ZNF660, ZNF738, DZANK1, DYNAP, SETD5, RP11-203I16.7, IFNW1, IDH1, ZNF75BP, EIF2S3, SLC25A15P3, C1DP1, RBBP4, RP11-508N22.6, INO80D, GTF3AP2, RP11-386I23.1, ITGB8, DCLRE1C, RP11-96J15.1,
ARID2, PSMB5, SLC25A51P3, SEPTIN7P9, ZNF716, FNBP1L, MARK3, ZNF286A, SRSF10, POGZ, SLC10A1, TFAP2C, RP1-49C23.1, RP3-521E19.3, TPTE2P2, SUCLG2P4, CBLB, CCDC191, CTD-2315A10.1, CSTF2, LHX5, DCX, SET, HOXC12, GOLGA8T,
ZNF43, TUBB2B, RAMACL, FANCL, CTD-3030D20.1, AP001331.1, METTL3, IFRD1, FYB2, GPC2, USP22, XRCC5, H3P6, TRA2A, SINHCAF, DCAF7, GDNF, GLRA1, RP11-453N18.1, EEF1A1, RP11-622O11.5, RP11-34P1.4, PRF1, MEFV, MIDEAS,
C20orf96, ZNF74, TMEM236, INSL6, RP1-102G20.2, RP11-366M4.11, AKAP13, GGNBP1, OTUD3, UGT1A1, CD24, AC107982.4, ZKSCAN1, RPS15P9, RP11-61N20.3, EFCAB13, SENP8, RP1-128O3.5, ZBTB37, RP11-362F19.2, FUBP1, SLCO4C1, N4BP2, NUP160, RP11-345P4.6,
AAR2, JPT1, CRMP1, CTD-2521M24.13, AL133247.3, WDR25, RDH16, CTD-2010I16.1, CDKN1C, SLC39A6, SPDYE16, WEE1, KLHL35, KIAA0825, RAD54L2, TRIM60P14, FAM171B, MMS22L, TOGARAM1, HSD17B2, VANGL2, NEK4P2, ARID1A, POTEH, USP29,
SOX9, RBM15, RP11-211N8.6, C16orf82, ADNP, CRYZ, UGT1A7, FAM111A, TMEM154, ZSCAN32, GBP6, RO60, MZB1, MPIG6B, PLIN5, DCAF17, MESTP1, SNTN, ADAM30, IP6K2, MAP6, SRP9, CTD-2339M3.1, TTC23, HNRNPC,
XDH, RP1-127B20.4, DUOX1, TNFRSF9, ACAT2, ZNF496, RP11-488L18.3, RP1-153P14.3, PPP6R3, ZNF286B, ANKRD10, IAH1, WNK3, ATP6V1G1, NIBAN3, KDM6B, NUP88, GSE1, HYAL4, GTF2IP20, PIK3R3, PCMTD2, PTPN2P1, SCML4, MAP1B

Transcription factor: ZSCAN9 (zinc finger and SCAN domain containing 9)
